Organism: Mus musculus
Source: Rat Genome Database disease ontology annotations
Evidence codes: IDA direct assay; IEP expression pattern; IMP mutant phenotype; ISO sequence orthology

Genes annotated directly (274):
- Fadd: treatment, ISO PMID:23574812
- Epha7: ISO PMID:16983667
- Hmgb1: ISO PMID:20195207
- Jun: ISO PMID:21132399
- Il1rn: ISO PMID:16038625; ISO PMID:17964877
- Nefl: treatment, ISO PMID:18772508
- Pon1: treatment, ISO PMID:12897486
- Nefh: treatment, ISO PMID:18772508; ISO PMID:32168135
- Adarb1: ISO PMID:20456005
- Bmp4: ISO PMID:23770801 | treatment, ISO PMID:18803859
- Foxp3: treatment, ISO PMID:30287503
- Pde4d: treatment, ISO PMID:24970286
- Ptgs2: ISO PMID:18606213
- Bmp2: ISO PMID:23770801
- Gjc2 (gap junction protein, gamma 2): treatment, ISO PMID:26415641
- Cxcl1: ISO PMID:9698165
- Ddit3: ISO from CTD PMID:29793971
- Foxo3 (forkhead box O3): ISO PMID:22930444
- Fas: ISO PMID:17518537; ISO PMID:17703359; ISO PMID:29738767
- Nfkbia: treatment, ISO PMID:21134362
- Egfr: ISO PMID:20869112; ISO PMID:21402118
- Becn1: IEP PMID:21806471; ISO PMID:24559459; ISO from CTD PMID:29793971 | treatment, ISO PMID:23852559
- Csf2: treatment, ISO PMID:15658127
- Atp2a1: ISO PMID:21930674
- Ptgs1: ISO PMID:11063829; ISO PMID:17184185
- Adora2a (adenosine A2a receptor): ISO PMID:17559837
- F2: ISO PMID:16344894
- Xbp1: ISO from CTD PMID:29793971
- Thbs1: ISO PMID:19719963
- Rgma: treatment, ISO PMID:16585268
- Olig2: treatment, IMP PMID:28452182; ISO PMID:22173726
- Casp12: ISO PMID:19215662 | treatment, ISO PMID:26884858
- Traf7: ISO PMID:30100091
- Hspa5: IEP PMID:21933012
- Mir214: treatment, ISO PMID:30287503
- Slit1: IEP PMID:16262652
- Rhoa: ISO PMID:27893610
- Nefm: treatment, ISO PMID:18772508
- Ncf2: ISO PMID:14644473
- Ifnb1: ameliorates, ISO PMID:17426631; ISO PMID:20109445
- Napepld: ISO PMID:18930143
- Klk6 (kallikrein related-peptidase 6): ISO PMID:16987227
- Adcyap1: ISO PMID:15698618; ISO PMID:15913892
- Cxcl10: ISO PMID:19170890
- Dcc: ISO PMID:16998900
- Mdm2: ISO PMID:23595775
- Adora1: ISO PMID:17853654; ISO PMID:18289533
- Ccr1: ISO PMID:21332278
- Mfn1: ISO PMID:26981103 | treatment, ISO PMID:26079325
- Kcnn4: IMP PMID:24606313
- Bcl2: treatment, ISO PMID:27256506
- Tlr4: severity, IMP PMID:25990044
- Slit3: IEP PMID:16262652
- Spp1: IDA PMID:15592854
- C1qb: ISO PMID:16345062
- Cspg4: IDA PMID:22243800; ISO PMID:19604403; ISO PMID:22042562
- Il4ra: ISO PMID:20623539
- Gapdh: treatment, ISO PMID:27256506
- Plaur (plasminogen activator, urokinase receptor): IMP PMID:21573723
- Ctss: ISO PMID:16344894
- Sparc: IMP PMID:17611274
- Epha4: IMP PMID:21931787; ISO PMID:17418490; ISO PMID:17970742
- Trpm4: treatment, ISO PMID:19169264; ISO PMID:25763638
- Atm: ISO PMID:21748659
- Bcan: treatment, ISO PMID:15016081
- Serpinc1: treatment, ISO PMID:15792522
- Ppargc1a: ISO PMID:22208735
- Plau: IMP PMID:21573723
- Casp3 (caspase 3): ISO from CTD PMID:14588118; ISO PMID:18378144; ISO PMID:21748659 | treatment, ISO PMID:27256506; ISO PMID:27339639
- Flt1: ISO PMID:17409380
- Siah1a: treatment, ISO PMID:27256506
- Bnip3l: ISO PMID:23637053
- Kdm6b: ISO PMID:22578249
- Ngfr: ISO PMID:11223160 | treatment, ISO PMID:23748892
- Tlr1 (toll-like receptor 1): IEP PMID:21970496 | treatment, IDA PMID:21970496
- Hgf: ISO PMID:17549731 | treatment, ISO PMID:17549731; ISO PMID:22140459
- Ntrk1: ISO PMID:18585435
- Got2: ISO PMID:27150525
- Mtor: treatment, ISO PMID:20678995
- Capn1: treatment, ISO PMID:23102374
- Map1lc3a: ISO PMID:23637053; ISO PMID:24559459 | treatment, ISO PMID:23852559
- Anp32b: ISO PMID:25034417
- Endog: ISO PMID:16689664
- Robo1 (roundabout guidance receptor 1): ISO PMID:27893610
- Vegfa: ISO from CTD PMID:21092735; ISO PMID:21092735
- Atg7: ISO PMID:25040536
- Bdnf: ISO PMID:16022868; ISO PMID:19203225 | treatment, IEP PMID:22490786; ISO PMID:24551172
- Pten: ISO PMID:28601045
- Nos2: ISO PMID:17287083
- Slit2: ISO PMID:19783284; ISO PMID:27893610
- Rad21: treatment, ISO PMID:33741460
- Hsp90ab1 (heat shock protein 90 alpha (cytosolic), class B member 1): ISO PMID:24499940
- Ambra1: ISO from CTD PMID:29793971
- Adcy3: treatment, ISO PMID:24970286
- Eno2: ISO PMID:18343116
- Bax: treatment, ISO PMID:27256506
- Rara: ISO PMID:16420438
- Erbb3: ISO PMID:11797086
- Tgfb1: ISO PMID:15145083
- Chl1: ISO PMID:21337374
- Aif1: ISO PMID:17158026
- Abcc8: IMP PMID:20410530; ISO PMID:20410530 | treatment, ISO PMID:20410530; ISO PMID:25763638
- Kcnj10 (potassium inwardly-rectifying channel, subfamily J, member 10): ISO PMID:20375134
- Mir494 (microRNA 494): ameliorates, ISO PMID:28601045
- Il1b: ISO PMID:16038625; ISO PMID:23209732 | treatment, ISO PMID:29691718
- Sigmar1: treatment, ISO PMID:36373991
- Cdc42: ISO PMID:15736231
- Aqp1: ISO PMID:18248364; ISO from CTD PMID:21092735; ISO PMID:21092735
- Adra1a: ISO PMID:16524515
- Ulk1: ISO PMID:25040536
- Mir21a: exacerbates, ISO PMID:31102912
- Lrp1: treatment, ISO PMID:23867460
- Gja1 (gap junction protein, alpha 1): treatment, ISO PMID:23403365; ISO PMID:24183749
- Fgf2: treatment, ISO PMID:24968269
- P2rx7: ISO from CTD PMID:15258577
- Nos3: ISO PMID:17287083
- Gsta4: ISO PMID:22160604
- Top2a: ISO PMID:40789519
- Fn1: ISO PMID:20347014
- Mif: ISO PMID:15067555
- Nkx6-1: ISO PMID:18687784
- Sox2: IEP PMID:23169458
- mt-Nd3 (NADH dehydrogenase 3, mitochondrial): ISO PMID:20438613
- Ngf: ISO PMID:12499054; ISO PMID:16915089
- Tgfb2: ISO PMID:15145083
- Aqp4: IEP PMID:21280976; IMP PMID:20517941; ISO from CTD PMID:21092735; 1 more
- Mapt: treatment, ISO PMID:22052241
- Gpx3 (glutathione peroxidase 3): ISO PMID:21559420
- Gap43: treatment, ISO PMID:24968269
- Tacr1: ISO PMID:18945947
- Cav1: ISO PMID:17275798
- Sod1: ISO from CTD PMID:17457363 | treatment, ISO PMID:16689664; ISO PMID:18722523
- Gper1: ISO PMID:22975889
- Epo: treatment, ISO PMID:22196867
- Vim (vimentin): IMP PMID:10225952; ISO PMID:21250919
- Ntf3: ISO PMID:16022868
- Anxa1: ISO PMID:15248295 | treatment, ISO PMID:17917587
- Cnr2: ISO PMID:18930143
- Trpa1: ISO PMID:21367919
- Apaf1: ISO PMID:21748659
- Mfn2: ISO PMID:26079325 | treatment, ISO PMID:28404953
- Vhl: ISO PMID:20125055
- Ankrd1: ISO PMID:17610582
- Ccl12: ISO PMID:9698165
- Fis1: treatment, ISO PMID:26079325
- Mrc1: treatment, ISO PMID:24968269
- Hrh3: ISO PMID:16671478
- Tnc: ISO PMID:11085900
- Bnip3: ISO PMID:23637053
- Cyba: ISO PMID:16345062
- Cnr1 (cannabinoid receptor 1): ISO PMID:18930143
- Cr2: ISO PMID:26502875
- Map3k5: ISO PMID:10331432
- Pla2g2a: IEP PMID:21868473; ISO PMID:19306380
- Hspb1: ISO PMID:12098653 | treatment, ISO PMID:30287503
- Capzb: ISO PMID:20141154
- Trp53: ISO PMID:23595775
- Grk6: ISO PMID:23359120
- Cybb: IEP PMID:20679217
- Tug1: treatment, ISO PMID:30287503
- Efnb2: ISO PMID:12944508; ISO PMID:33794069
- Ntrk2: ISO PMID:20597685; ISO PMID:22027236; ISO PMID:25476166
- Ccl5: IEP PMID:20478301
- Thbd: ISO PMID:15307903
- Rpsa: ISO PMID:19196078
- Id1: ISO PMID:11746449
- Ntrk3: ISO PMID:18585435
- Cd274: ISO PMID:29665726
- Kdr: ISO PMID:17409380
- Fkbp1b: ISO PMID:27998200
- Kmo: ISO PMID:26524415
- Atp2a2: ISO PMID:21930674
- Map2: ISO PMID:21704982
- Csf3: treatment, ISO PMID:21953623
- Id2: ISO PMID:11746449
- Mpo: ISO PMID:22986158
- Ghsr: ISO PMID:25261791
- Ppp1r15a: ISO PMID:17578450; ISO from CTD PMID:29793971
- Esr1: ISO PMID:25105782
- Ager: ISO PMID:20195207
- Dusp1: ISO PMID:18630599 | treatment, ISO PMID:19383246
- Akt1s1: ISO from CTD PMID:17457363
- Apex1: ISO PMID:18637713
- Grn: IEP PMID:19946692
- Myrf: ameliorates, ISO PMID:27370227
- Ppp1cc: ISO PMID:29033188
- Il4: ISO PMID:20623539
- Slc25a27 (solute carrier family 25, member 27): IEP PMID:18534681
- Ccnh (cyclin H): ISO PMID:21710280
- Casp9 (caspase 9): ISO PMID:21748659 | treatment, ISO PMID:27339639
- Smurf1: ISO PMID:23595775
- Mmp2: treatment, ISO PMID:24436993
- Atf4: ISO from CTD PMID:29793971
- Slc7a5: ISO PMID:19388351
- Irf5: treatment, ISO PMID:24968269
- Tert: ISO PMID:15798365; ISO PMID:23793903
- Akt1: ISO PMID:20678995
- Apoe: ISO PMID:18581664; ISO PMID:30036659
- Cdk19: ISO PMID:18008145
- Scn3a: ISO PMID:16109750
- Ensa: ISO PMID:16344894
- Kcnk2: treatment, ISO PMID:22425721
- Il10: treatment, ISO PMID:29691718
- Atg5: ISO PMID:25040536; ISO from CTD PMID:29793971
- Nox4: ISO PMID:27998200
- Ryr1: ISO PMID:27998200
- Casp1: ISO PMID:18367607
- Fgf1: ISO PMID:18482974; ISO PMID:20488178; ISO PMID:21663406; 1 more
- Rbmx (RNA binding motif protein, X chromosome): ISO PMID:23180094
- Esr2: ISO PMID:25105782
- Tnf (tumor necrosis factor): ISO PMID:20633123
- Tnfrsf1a: ISO PMID:16083358
- Ppard: ISO PMID:20058304
- Prkcg: IEP PMID:10501452
- Nog: treatment, IDA PMID:18221366
- Nos1 (nitric oxide synthase 1, neuronal): ISO PMID:19291395; ISO PMID:20633123
- Parp1: ISO from CTD PMID:15696051; ISO PMID:21748659
- Pla2g6: IEP PMID:21868473
- Socs2: ISO PMID:11723173
- Bambi: ISO PMID:28035406
- Id3: ISO PMID:11746449
- Map1b: ISO PMID:17880387
- Il18: ISO PMID:18367607 | treatment, ISO PMID:23140983
- Cdk1: ISO PMID:19672039
- Anxa2: ISO PMID:15248295
- Brca2: ISO PMID:21748659
- Pdcd1lg2 (programmed cell death 1 ligand 2): ISO PMID:29665726
- Il6: treatment, ISO PMID:27085942; ISO PMID:29691718
- Ccne1: ISO PMID:16759516
- Ntf5: ISO PMID:25476166
- Hif1a: ISO from CTD PMID:21092735; ISO PMID:21092735
- Pdgfb (platelet derived growth factor subunit B): IDA PMID:21568693
- Itih4: severity, ISO PMID:21559420
- Eif5a: ISO PMID:23238062
- Jak2: treatment, ISO PMID:23274522
- Rela: ISO PMID:17918744
- Nqo1: ISO PMID:28881715 | treatment, ISO PMID:24747453
- Xylt1: ISO PMID:18765417
- Anxa5: ISO PMID:15248295
- Kif3b: ISO PMID:23093447
- Epha3: ISO PMID:16083359
- Acan: ISO PMID:14769391
- Gdnf: IDA PMID:22342994 | treatment, IEP PMID:22490786; ISO PMID:26415641; ISO PMID:28296347; 1 more
- Nfe2l2: treatment, ISO PMID:24747453
- Irf1: ISO PMID:11723173
- Vwf: ISO PMID:25771801
- Ephb2: ISO PMID:12944508 | ameliorates, ISO PMID:33794069
- Nrg1: ameliorates, ISO PMID:20734425 | exacerbates, IMP PMID:26993800
- Mmp9: treatment, ISO PMID:25763638
- Ccr2: ISO PMID:18338959
- Icam1: treatment, ISO PMID:8627308
- Tbp: ISO PMID:24710803
- Shh: treatment, ISO PMID:24837681
- Il1r1: ISO PMID:16456668
- Sqstm1: ISO from CTD PMID:29793971
- Map1lc3b: ISO from CTD PMID:29793971
- Cdkn1b: ISO PMID:18319192
- Mir411: ISO PMID:29738767
- Lrp5: treatment, ISO PMID:24090150
- Crp: ISO PMID:22404382
- Gfap: IMP PMID:10225952; ISO PMID:21250919 | treatment, ISO PMID:24968269
- Nlk: ISO PMID:24395089
- Xdh: ISO PMID:1649310
- Met (met proto-oncogene, receptor tyrosine kinase): ISO PMID:17549731
- Lep: ISO PMID:19777863
- Hmox1: treatment, ISO PMID:23943397
- Dab2: ISO PMID:17317100
- Adipoq: ISO PMID:16213239
- Tlr2: treatment, ISO PMID:24966901
- Ccnd3 (cyclin D3): ISO PMID:18008145
- Lum: ISO PMID:18482974
- Crh: ISO PMID:20458328
- Pdcd1: treatment, ISO PMID:29665726
- Ptprz1: ISO PMID:12895450 | treatment, ISO PMID:15016081; ISO PMID:18065151

Further genes annotated to more specific terms (18):
- Hspa4 (heat shock protein family A (Hsp70) member 4)
- Hmgcs1 (3-hydroxy-3-methylglutaryl-Coenzyme A synthase 1)
- Tnfrsf1b (tumor necrosis factor receptor superfamily, member 1b)
- Mt2 (metallothionein 2)
- Epor (erythropoietin receptor)
- Ccl2 (C-C motif chemokine ligand 2)
- Adamts13 (ADAM metallopeptidase with thrombospondin type 1 motif 13)
- Egr1 (early growth response 1)
- Itgam (integrin alpha M)
- Cd163 (CD163 antigen)
- Plat (plasminogen activator, tissue)
- Amigo3 (adhesion molecule with Ig like domain 3)
- Mir17 (microRNA 17)
- Elane (elastase, neutrophil expressed)
- Fasl (Fas ligand)
- Fgfr2 (fibroblast growth factor receptor 2)
- L1cam (L1 cell adhesion molecule)
- Chst14 (carbohydrate sulfotransferase 14)

Disease: Spinal Cord Injuries
Penetrating and non-penetrating injuries to the spinal cord resulting from traumatic external forces (e.g., WOUNDS, GUNSHOT; WHIPLASH INJURIES; etc.).
Identifier: DOID:9000039
Synonyms: Post-Traumatic Myelopathies; Post Traumatic Myelopathy; Spinal Cord Contusion; Spinal Cord Contusions; Spinal Cord Injury; Spinal Cord Laceration
Parent terms: is a spinal cord disease; is a Wounds and Injuries; is a Nervous System Trauma
Child terms with annotated genes: Spinal Cord Compression (26)
